Organism: Homo sapiens
Source: Probes & Drugs

Targets (12):
- ALDH1A1 (aldehyde dehydrogenase 1 family member A1): biochemical pActivity 4.55
- CYP1A2 (cytochrome P450 family 1 subfamily A member 2): biochemical pActivity 7.1
- CYP2C19 (cytochrome P450 family 2 subfamily C member 19): biochemical pActivity 5.0
- CYP2D6 (cytochrome P450 family 2 subfamily D member 6 (gene/pseudogene)): biochemical pActivity 4.7
- CYP3A4 (cytochrome P450 family 3 subfamily A member 4): biochemical pActivity 5.1
- FFP: biochemical pActivity 4.0
- HPGD (15-hydroxyprostaglandin dehydrogenase): biochemical pActivity 4.85
- HSD17B10 (hydroxysteroid 17-beta dehydrogenase 10): biochemical pActivity 5.1
- KDM4E (lysine demethylase 4E): biochemical pActivity 4.85
- LMNA (lamin A/C): biochemical pActivity 5.5
- TP53 (tumor protein p53): biochemical pActivity 4.6
- TSHR (thyroid stimulating hormone receptor): biochemical pActivity 5.1

Compound: SKIMMIANINE
